Relations of Homo sapiens P2RX6 in curated interaction databases, through Pathway Commons

P2RX6 interacts with A2M (BioGRID) [PMID 33961781]; A2ML1 (BioGRID) [PMID 33961781]; ALB (BioGRID) [PMID 33961781]; ALDH3A1 (BioGRID) [PMID 33961781]; APOA1 (BioGRID) [PMID 33961781]; APP (BioGRID) [PMID 21832049]; ARL8B (BioGRID) [PMID 33961781]; BAG5 (IntAct/BioGRID) [PMID 26186194, 28514442, 33961781]; C3 (BioGRID) [PMID 33961781]; C4A (BioGRID) [PMID 33961781]; CALML3 (BioGRID) [PMID 33961781]; CALML5 (BioGRID) [PMID 33961781]; CBR1 (BioGRID) [PMID 33961781]; CDH5 (HPRD) [PMID 12088286]; CP (BioGRID) [PMID 33961781]; CRYAB (BioGRID) [PMID 33961781]; DNAJB4 (IntAct/BioGRID) [PMID 26186194, 28514442, 33961781]; DNAJB5 (IntAct/BioGRID) [PMID 26186194, 28514442, 33961781]; EVPL (BioGRID) [PMID 33961781]; F2 (BioGRID) [PMID 33961781]; FGA (BioGRID) [PMID 33961781]; FGB (BioGRID) [PMID 33961781]; FGG (BioGRID) [PMID 33961781]; FLG (BioGRID) [PMID 33961781]; GC (BioGRID) [PMID 33961781].
P2RX6 interacts with HAL (BioGRID) [PMID 33961781]; HBA1 (BioGRID) [PMID 33961781]; HBA2 (BioGRID) [PMID 33961781]; HBB (BioGRID) [PMID 33961781]; HNRNPL (BioGRID) [PMID 28611215]; HP (BioGRID) [PMID 33961781]; HPX (BioGRID) [PMID 33961781]; IGHM (BioGRID) [PMID 33961781]; ITIH2 (BioGRID) [PMID 33961781]; ITIH4 (BioGRID) [PMID 33961781]; IVL (BioGRID) [PMID 33961781]; KLK10 (BioGRID) [PMID 33961781]; KLK9 (BioGRID) [PMID 33961781]; NAGK (BioGRID) [PMID 33961781]; NCCRP1 (BioGRID) [PMID 33961781]; ORM1 (BioGRID) [PMID 33961781]; ORM2 (BioGRID) [PMID 33961781]; PKP1 (BioGRID) [PMID 33961781]; PLG (BioGRID) [PMID 33961781]; POF1B (BioGRID) [PMID 33961781]; PPL (BioGRID) [PMID 33961781]; PPP2R5A (BioGRID) [PMID 33961781]; PPP2R5B (BioGRID) [PMID 33961781]; PPP2R5C (BioGRID) [PMID 33961781]; PPP2R5D (BioGRID) [PMID 33961781].
P2RX6 interacts with SBSN (BioGRID) [PMID 33961781]; SDR16C5 (BioGRID) [PMID 33961781]; SERPINA1 (BioGRID) [PMID 33961781]; SERPINA3 (BioGRID) [PMID 33961781]; SRPK1 (IntAct) [PMID 23602568]; SULT2B1 (BioGRID) [PMID 33961781]; TF (BioGRID) [PMID 33961781]; TRIM29 (BioGRID) [PMID 33961781]; TTR (BioGRID) [PMID 33961781]; ZRANB1 (BioGRID) [PMID 35944360].